# increased duration of protein phosphorylation during cellular response to phosphate starvation

Organism: Schizosaccharomyces pombe
Source: PomBase single-locus phenotype annotations

A cellular process phenotype observed in the vegetative growth phase of the life cycle in which the duration of protein phosphorylation is longer than normal during a cellular response to phosphate starvation. All phosphorylation may be affected, or only phosphorylation of specific proteins, or even specific sites within specific proteins.

Genes whose perturbation gives this phenotype (1):
- hal4 (serine/threonine protein kinase Hal4): hal4-1 (amino_acid_mutation, Not assayed or wild type, Western blot assay) PMID:16164595

Identifier: FYPO:0006229
Synonyms: increased duration of protein phosphorylation during cellular response to phosphate starvation during vegetative growth; increased duration of protein phosphorylation during phosphate starvation; prolonged protein phosphorylation during cellular response to phosphate starvation
Parent terms: is a increased duration of protein modification during vegetative growth
